Organism: Caenorhabditis elegans
Source: WormEnrichr library GO Cellular Component AutoRIF Predicted zscore
Set type: genes predicted for the term from their co-expression with genes already linked to it

Genes (200):
M176.11, pqn-53, hadb-1, F29B9.11, snr-1, pyp-1, F41E6.5, C15C8.7, asna-1, F52B11.2, gmeb-1, Y39A1A.3, C09B7.2, K04B12.2, garr-1, dif-1, semo-1, F30A10.9, pno-1, cap-1, dhs-9, dpy-30, F13E6.1, adh-5, Y82E9BR.3,
alh-5, dhrs-4, rsp-4, B0228.7, srdf-2.2, idhg-1, sph-1, F01G4.6, epn-1, got-2.2, ZK484.3, cox-6B, copz-1, pnp-1, Y48A6B.3, snu-13, Y49F6C.2, Y119C1B.10, dylt-1, sucl-1, ech-8, C47B2.2, alh-4, ZK550.6, ZK673.2,
exos-7, acer-1, alh-1, sod-1, cap-2, acs-11, pfd-2, vps-28, cysl-2, F09E5.11, F13H10.8, rpl-41.1, F45E1.4, cox-5B, trx-2, F22B5.10, spcs-2, Y70G10A.3, daf-22, F32A11.1, selt-1.1, cox-7C, lpl-1, R166.3, Y74C10AL.2,
lgg-1, fbxl-1, cox-5A, F25H2.4, cox-6A, R07A4.3, cytb-5.1, Y82E9BR.14, T12B3.3, aco-1, har-1, gpd-2, mmad-1, fkb-2, ucr-1, F18C5.10, slc-25A10, cyc-2.1, gtf-2A2, mag-1, glb-26, mecr-2, M142.8, cyn-6, kdp-1,
skr-19, F45H10.2, D2030.2, cni-1, dao-3, dib-1, atp-5, cts-1, ndua-8, F46E10.2, R11F4.1, aprt-1, rer-1, unc-108, nhr-205, Y60A3A.19, C24A3.4, pdcd-2, C17C3.1, F10D2.8, T20B3.1, Y69H2.1, aqp-10, bca-1, mce-1,
R144.12, atp-4, crls-1, misc-1, emg-1, immt-1, sec-61.G, F28B3.10, W09G3.8, maoc-1, syx-3, B0507.3, dhs-28, ztf-13, chil-28, ugt-11, cytb-5.2, ucr-2.1, tmed-4, ftn-2, Y113G7B.11, ndua-13, cth-1, asg-2, T22F3.11,
adh-1, ctl-1, cox-14, dyrb-1, nhj-1, acs-14, ndub-2, tram-1, F22B7.9, ced-10, tmem-258, mrps-5, F49C12.11, C02F5.12, R04F11.2, M05D6.5, hsb-1, R04B5.5, F54E7.9, skr-20, asb-2, F36A2.3, F21C10.10, praf-3, idh-2,
cepr-104.2, far-7, sec-12, C08B11.9, pccb-1, lsm-3, B0546.4, lgg-2, nhr-21, mak-2, M163.1, best-1, ndua-12, DH11.2, memo-1, T19H5.4, atp-3, der-2, B0272.3, mlc-5, Y44A6C.1, acdh-12, idha-1, B0272.4, emc-6

Gene list: mitochondrial respiratory chain complex IV (GO:0005751)
